cellular response to hydrogen peroxide
Macaca mulatta, Gene Ontology annotations

Any process that results in a change in state or activity of a cell (in terms of movement, secretion, enzyme production, gene expression, etc.) as a result of a hydrogen peroxide (H2O2) stimulus.

Identifier: GO:0070301
Parent terms: is a cellular response to reactive oxygen species; is a response to hydrogen peroxide
Child terms with annotated genes: cellular detoxification of hydrogen peroxide (1)
Aspect: biological process
Evidence codes: IBA biological aspect of ancestor; IEA electronic annotation

Genes annotated directly (1):
- PPIF (peptidylprolyl isomerase F): involved in, IBA; IEA

Genes annotated directly: involved in, IEA (26):
- ABL1 (ABL proto-oncogene 1, non-receptor tyrosine kinase)
- ANKZF1 (ankyrin repeat and zinc finger peptidyl tRNA hydrolase 1)
- CYP1B1 (cytochrome P450 family 1 subfamily B member 1)
- ECT2 (epithelial cell transforming 2)
- EDN1 (endothelin 1)
- FABP1 (fatty acid binding protein 1)
- FXN (frataxin)
- HDAC6 (histone deacetylase 6)
- IL6 (interleukin 6)
- MAP3K5 (mitogen-activated protein kinase kinase kinase 5)
- MAPK13 (mitogen-activated protein kinase 13)
- MAPK7 (mitogen-activated protein kinase 7)
- NET1 (neuroepithelial cell transforming 1)
- NFE2L2 (NFE2 like bZIP transcription factor 2)
- PARK7 (Parkinsonism associated deglycase)
- PLEKHA1 (pleckstrin homology domain containing A1)
- PPEF2 (protein phosphatase with EF-hand domain 2)
- PRKCD (protein kinase C delta)
- RELA (RELA proto-oncogene, NF-kB subunit)
- RIPK1 (receptor interacting serine/threonine kinase 1)
- RPS3 (ribosomal protein S3)
- SETX (senataxin)
- SIRT1 (sirtuin 1)
- TNFAIP3 (TNF alpha induced protein 3)
- TRPA1 (transient receptor potential cation channel subfamily A member 1)
- TRPM2 (transient receptor potential cation channel subfamily M member 2)

Further genes annotated to more specific terms (1):
CAT
